# Cadherin prodomain

Organism: Homo sapiens
Source: Harmonizome dataset InterPro Predicted Protein Domain Annotations
Set type: protein domain
Association: protein-protein domain associations by sequence similarity to domain signatures
Measurement: association by computational motif search

Genes (7):
CDH2, CDH1, CDH4, DSC1, CDH13, DSC2, DSC3

Link: https://www.ebi.ac.uk/interpro/entry/IPR014868
